cytoplasmic vesicle
Dictyostelium discoideum, Gene Ontology annotations

A vesicle found in the cytoplasm of a cell.

Identifier: GO:0031410
Parent terms: is a intracellular vesicle; part of cytoplasm
Child terms with annotated genes: contractile vacuole (60); GARP complex (6); endosome (223); Golgi-associated vesicle (24); transport vesicle (38); coated vesicle (60); endocytic vesicle (407); cytoplasmic vesicle membrane (205); esterosome (6); cytoplasmic vesicle lumen (5); secretory vesicle (17)
Aspect: cellular component
Further genes annotated only to more specific terms: 667
Evidence codes: IBA biological aspect of ancestor; IDA direct assay; IEA electronic annotation; ISS sequence or structural similarity

Genes annotated directly (20):
- acaA (adenylate cyclase): located in, IDA PMID:26315268
- alyA (hypothetical protein): located in, IDA PMID:15640146
- alyB (hypothetical protein): located in, ISS PMID:15640146
- alyC (hypothetical protein): located in, ISS PMID:15640146
- alyD-1 (hypothetical protein): located in, ISS PMID:15640146
- alyD-2 (hypothetical protein): located in, ISS PMID:15640146
- bzpN (hypothetical protein): located in, IDA PMID:21760904
- cfaD (cathepsin L-like proteinase): located in, IDA PMID:18611962
- cotE (spore coat protein): located in, IDA PMID:17416892
- ctnA (component of the counting factor complex): located in, IDA PMID:38986731
- DDB_G0279443 (hypothetical protein): located in, IEA | part of, IDA PMID:22262860
- empC (hypothetical protein): located in, IDA PMID:21134080
- gnrA (gelsolin-related protein): located in, IDA PMID:9880334; IEA
- mhcA (myosin II heavy chain): located in, IDA PMID:3243031
- odc (Orn/DAP/Arg decarboxylase 2 domain-containing protein): located in, IDA PMID:25896203
- pdkA (PDK1 family protein kinase): located in, IDA PMID:20075071
- ponB (ponticulin-related protein): located in, IDA PMID:12890554
- rab7A (Rab GTPase): located in, ISS; IEA
- racC (Rho GTPase): is active in, IBA | part of, IDA PMID:16968699
- rheb (Ras GTPase): located in, IDA PMID:24499792

Genes annotated directly: is active in, IBA (26):
racQ, racO, racA, DDB_G0280221, DDB_G0269332, racJ, rac1C, racG, racI, racE, racH, racM, gemA, racP, racL, racF1, racN, racB, DDB_G0291141, racF2, rac1B, racD, cln3, DDB_G0269704, rac1A,
hd

Genes annotated directly: located in, IEA (15):
rabZ, DDB_G0287379, vps45, DDB_G0282575, DDB_G0279489, DDB_G0278181, DDB_G0280955, lvsB, DDB_G0279033, vps29, phgA, DDB_G0292694, pldB, lvsA, DDB_G0282303
